# phosphatidyl-N-methylethanolamine N-methyltransferase activity

Organism: Aspergillus nidulans FGSC A4
Source: Gene Ontology annotations
Aspect: molecular function
Evidence codes: IBA biological aspect of ancestor; IEA electronic annotation

Catalysis of the reaction: S-adenosyl-L-methionine + phosphatidyl-N-methylethanolamine = S-adenosyl-L-homocysteine + phosphatidyl-N-dimethylethanolamine. Also catalyzes the transfer of a further methylgroup, producing phosphatidylcholine.

Genes annotated directly (1):
- choC: enables, IBA; IEA

Identifier: GO:0000773
Synonyms: PLMT
Parent terms: is a N-methyltransferase activity; is a S-adenosylmethionine-dependent methyltransferase activity
